Hemangiopericytoma
Homo sapiens, Harmonizome dataset DISEASES Text-mining Gene-Disease Association Evidence Scores 2025

A soft tissue cancer that is a soft tissue sarcoma and originates in the pericytes in the walls of capillaries. (Human Disease Ontology, DOID_264)

Set type: disease
Association: gene-disease associations from automated text-mining of biomedical literature
Measurement: association by text-mining

Genes (177):
NAB2, CD99L2, CD99, CD34, STAT6, CALD1, BCL2, SSX2, PECAM1, TLE1, SSX1, KIT, SOX10, FGF23, SYP, MYOG, SS18, ENO2, IGF2, EWSR1, ANO1, SSX2B, GFAP, NCOA2, MYOD1,
SMARCB1, SSX4B, SSX4, CALB2, NTRK3, NCAM1, CD68, ETV6, KRT7, PDGFRB, TP53, MME, CTNNB1, MDM2, WT1, NF2, MEPE, HEY1, SSTR2, CHGA, ALK, TFE3, TRAF7, PGR, CCNB3,
PAX3, CDKN2A, CREB3L2, TERT, MUC4, CAMTA1, NF1, FUS, SATB2, KRT5, BRAF, CDK4, PTPRC, NTRK1, PDGFRA, SPECC1L, IGF1, MAML3, OLIG2, CR2, PAX8, VIM, PDGFB, SST, NKX2-2,
WWTR1, KDR, PTH, KRT19, EGR1, DMP1, TPM3, BCAS3, KRT20, IDH1, CEACAM5, B3GAT1, NUTM1, MB, DUX4, MITF, PHEX, IGFBP3, SFRP4, AFP, MYH14, EMP1, NKX2-1, FGFR1, CR1,
MYBL1, GRIA2, NGFR, FLI1, EGFR, FLT1, RET, GLMN, CREB3L1, SMARCE1, REN, CD1B, CD1E, ZC3H7B, CD1A, CLDN1, ALDH1A1, ETV4, CCND1, BEND2, PATZ1, PDPN, MTOR, MGMT, CD1C,
AKT1, CLDN7, INS, VWF, MN1, IDH2, PIK3CA, IGF1R, ROS1, FOXR2, COL1A1, HMGA2, CD1D, FGF2, KRT8, EML4, LMNA, SLC26A11, ATRX, ESR1, TNFRSF8, KRT18, MTMR12, TPM4, FH,
IFNA7, SLC2A1, KLF4, FLT4, PAX7, IRF2BP2, SMARCA4, NCOA1, IFNA16, RELA, IFNA10, IFNA14, IFNA21, IFNA8, IFNA6, IFNA5, IFNA13, IFNA4, YAP1, SOX9, ETV1, OR5D16, F8, H3-3A, ERBB2,
PDZRN3, KRT34
